Organism: Homo sapiens
Source: Human Phenotype Ontology gene annotations

Genes with this phenotype in their diseases (2):
- ARID1A (AT-rich interaction domain 1A): intellectual disability, autosomal dominant 14 (OMIM:614607, 3/3)
- ATP6V1B2 (ATPase H+ transporting V1 subunit B2): autosomal dominant deafness - onychodystrophy syndrome (OMIM:124480, 3/3); Autosomal dominant deafness-onychodystrophy syndrome (ORPHA:79499, occasional)

Phenotype: Absent fifth fingernail
Absence of nail of little finger.
Identifier: HP:0200104
Synonyms: Absent nail of fifth finger
Parent terms: is a Absent fingernail
